Organism: Homo sapiens
Source: Harmonizome dataset DisGeNET Gene-Disease Associations
Set type: disease
Association: gene-disease associations curated from genetic association studies
Measurement: genetic association by data aggregation from genome-wide association and other genetic association studies

Genes (12):
CCL11 CSF2 CXCL10 CXCL9 FOXP3 IL1B IL6 INPP5D LAT MMP9 PECAM1 VEGFA

Gene list: Stromal Keratitis
Link: https://www.disgenet.org/browser/0/1/0/C1318020
